COPI vesicle coat
Saccharomyces cerevisiae S288C, Gene Ontology annotations

One of two multimeric complexes that forms a membrane vesicle coat. The mammalian COPI subunits are called alpha-, beta-, beta'-, gamma-, delta-, epsilon- and zeta-COP. Vesicles with COPI coats are found associated with Golgi membranes at steady state.

Identifier: GO:0030126
Synonyms: coatomer
Parent terms: is a vesicle coat; part of Golgi apparatus; part of COPI-coated vesicle membrane
Aspect: cellular component
Evidence codes: IBA biological aspect of ancestor; IDA direct assay; IEA electronic annotation; IMP mutant phenotype; IPI physical interaction; NAS non-traceable author statement

Genes annotated directly (8):
- SEC27 (coatomer subunit beta'): part of, IDA PMID:21435344; NAS PMID:8001155; IBA
- SEC21 (coatomer subunit gamma): part of, IDA PMID:1461285; NAS PMID:8001155; IEA; IBA
- GLO3 (ADP-ribosylation factor GTPase-activating protein): part of, IPI with SEC21 PMID:15254269
- COP1 (coatomer subunit alpha): part of, IDA PMID:21435344; IMP PMID:8001155; NAS PMID:8001155; IEA; 1 more
- SEC28 (coatomer subunit epsilon): part of, IDA PMID:21435344; NAS PMID:8001155; IMP PMID:9463377; IBA
- SEC26 (coatomer subunit beta): part of, IDA PMID:21435344; NAS PMID:8001155; IEA; IBA
- RET2 (coatomer subunit delta): part of, IDA PMID:21435344; NAS PMID:8001155; IMP PMID:8617224; IEA; 1 more
- RET3 (coatomer subunit zeta): part of, IDA PMID:21435344; NAS PMID:8001155; IMP PMID:8617224; IEA; 1 more
